Transcription factor: MYC (MYC proto-oncogene, bHLH transcription factor)
Species: Homo sapiens
Database: ChEA3 tissue library, endocrine glands
Content: genes co-expressed with the factor in samples of this tissue

Co-expressed genes (300):
RGS20 MTHFD2 FJX1 KIF18B EXT1 PLK2 HS3ST3A1 UCK2 NUDCD1 NIBAN1 RRAS2 DDX21 ALX4 UBASH3B NEK6 ARL4C CDCA4 SRPK1 BICC1 ALPK2 CH17-296N19.1 NCAPH ANKRD33B H2AX RP11-805F19.4
LBR BNC1 ARSL SLC7A1 SLBP RP4-576H24.4 SHCBP1 HNF4G KCNMA1 PRKCE KIFC1 SLC1A5 SLC20A1 IQGAP3 FEN1 ILF2 FIGN EVI2A URB2 RP11-356M20.1 LRP12 NRAS NCAPG DHFR TM4SF19
HAVCR1 RACGAP1 NOL11 FOSL1 KIRREL1 IL31RA ECT2 RP11-49I11.2 GALNT14 CPNE7 SKA3 PAPPA2 SH2D5 CDKN2A MCM2 KIF11 EPHA2 KIF14 IARS1 BRIX1 TPX2 FGF2 TUBA1C PKM PPP2R3A
CHST3 CLEC11A DDX39A PYCR1 RAD51AP1 NNMT HKDC1 ELFN2 KCTD4 CDCA2 CDCA8 PAICS SLC7A5 MGAT5B OSCAR CENPF TRNP1 TFAP2A MGLL AC125634.1 BAG2 PARP1P1 MSANTD3 POLR3G POLQ
RAD54B ARHGAP11A PTPN14 MCMBP PDSS1 ZIC2 IQCJ-SCHIP1 SMC4 CCNA2 NKX2-5 RP11-30L15.4 JPT2 ZWINT MCM4 RP11-146E13.5 CDCA5 FANCI CLIC4 CEP55 NCEH1 PRKDC KIF4A BCAT1 CHAC1 MYBL2
SLC17A3 RP11-195C7.3 CIP2A GINS1 SLCO1B3 FLG ANLN TMPO GGH ESPL1 MTFR2 RPS2 RP13-644M16.5 TLL2 SLC1A3 MAD2L1 IRAK1 CENPM TFAM YARS1 ZNF281 ALYREF MYBL1 PAX6 TYMS
POLE2 AC013444.1 CACNA2D4 PLK4 PDCD11 GAPDH WWTR1 FLNA KIF2C CYP27C1 PADI3 TRIB3 KPNB1 CDC45 SACK1D MKI67 ASPM ENO1 LOXL2 S100A2 CPA6 UHRF1 HJURP HABP2 TSR1
TMEM51 SERTAD4 OTUD6B DHX15 WDR43 KIF23 INCENP KAAG1 PSMD11 ABCA12 SHMT2 DDX18 CAMP SIRPD MAK16 EXOSC9 IL20RB BCO1 UGT2B7 TNFRSF11A RP11-334A14.2 ENTPD7 KIF20B AC243687.1 PKHD1
ADORA2B UAP1 FOXM1 AURKB NLGN1 SNX30 SEMA3C TTK LMNB2 GBX2 TICRR BASP1P1 ZNF695 DSCC1 TGS1 THBS1 CDC25C GARS1 ABCE1 PLEC GAS2L3 ERCC6L VRK1 STIL SLC16A1
PAX2 NRIP3 RP4-612B15.2 CCNB2 SLC35F2 PHF19 AXL WNT7B MAP7D3 ADAMTS3 SNAI2 CSE1L CDCA7 BEND6 RP11-564D11.3 LRRC8E SEPTIN11 TOP2A SIRPB1 KRT81 PMAIP1 ZNF385D METAP1 RP4-576H24.2 PPAN
RP3-468K18.6 INTS8 RPL17P22 RP11-381E24.1 LINC02693 LAMB3 RPSA LRFN4 NPM1 LY6K NOLC1 GRIN2B RNF2 IPO9 ABCF2 E2F8 SPRTN POP1 DNMT1 MCM6 IGSF23 DNMT3B PRIM1 LRRN4 HNF1B
COTL1 ASAP1 PKMP2 KIF15 SPAG5 DEPDC1B RFC3 SAPCD2 ANKRD50 DCAF13 CENPU EIF5A2 SP140 DCBLD1 AMIGO2 RP11-347C18.1 ZIC5 IPO5 MAPK12 NXPH2 RP11-290L1.4 NYX PCNA RP11-49I11.3 ALDH1L2
